# steroid biosynthetic process

Organism: Homo sapiens
Source: Gene Ontology annotations
Aspect: biological process
Evidence codes: IBA biological aspect of ancestor; IDA direct assay; IEA electronic annotation; IMP mutant phenotype; ISS sequence or structural similarity; NAS non-traceable author statement; TAS traceable author statement

The chemical reactions and pathways resulting in the formation of steroids, compounds with a 1,2,cyclopentanoperhydrophenanthrene nucleus; includes de novo formation and steroid interconversion by modification.

Genes annotated directly (15):
- STAR (steroidogenic acute regulatory protein): involved in, TAS PMID:7761400; IEA; IBA
- CYP19A1 (cytochrome P450 family 19 subfamily A member 1): involved in, TAS PMID:2848247
- RDH8 (retinol dehydrogenase 8): involved in, TAS PMID:10753906
- HSD17B3 (hydroxysteroid 17-beta dehydrogenase 3): involved in, IBA
- LSS (lanosterol synthase): involved in, IMP PMID:26200341
- FDFT1 (farnesyl-diphosphate farnesyltransferase 1): involved in, TAS PMID:8474436; IEA
- CYP51A1 (cytochrome P450 family 51 subfamily A member 1): involved in, IDA PMID:20149798
- SCP2 (sterol carrier protein 2): involved in, IDA PMID:1703300
- PRLR (prolactin receptor): involved in, NAS PMID:10585417
- FDXR (ferredoxin reductase): involved in, TAS PMID:1863359; IBA
- CYP17A1 (cytochrome P450 family 17 subfamily A member 1): involved in, TAS PMID:3500022
- HSD3B2 (hydroxy-delta-5-steroid dehydrogenase, 3 beta- and steroid delta-isomerase 2): involved in, IDA PMID:1944309; IMP PMID:25322271; IEA; IBA
- CYP21A2 (cytochrome P450 family 21 subfamily A member 2): involved in, IDA PMID:25855791
- DHRS11 (dehydrogenase/reductase 11): involved in, IDA PMID:26920053
- HSD3B1 (hydroxy-delta-5-steroid dehydrogenase, 3 beta- and steroid delta-isomerase 1): involved in, TAS PMID:1401999; IEA; IBA; ISS PMID:1944309

Genes annotated directly: involved in, IEA (8):
- SRD5A2 (steroid 5 alpha-reductase 2)
- TSPO (translocator protein)
- NSDHL (NAD(P) dependent 3-beta-hydroxysteroid dehydrogenase NSDHL)
- HSD3B7 (hydroxy-delta-5-steroid dehydrogenase, 3 beta- and steroid delta-isomerase 7)
- SDR42E1 (short chain dehydrogenase/reductase family 42E, member 1)
- HSD17B7 (hydroxysteroid 17-beta dehydrogenase 7)
- SRD5A1 (steroid 5 alpha-reductase 1)
- SDR42E2 (short chain dehydrogenase/reductase family 42E, member 2)

Further genes annotated to more specific terms (50):
ACAA2, ACLY, AKR1B1, AKR1B15, AKR1C3, ARV1, CACNA1H, CES1, CH25H, CYP11A1, CYP11B1, CYP11B2, CYP24A1, CYP27A1, CYP27B1, CYP2R1, CYP3A4, DHCR24, DHCR7, EBP, FAXDC2, FDPS, FSHB, G6PD, HMGCR,
HMGCS1, HSD17B1, HSD17B11, HSD17B12, HSD17B2, HSD17B6, HSD17B8, IDI1, INSIG1, INSIG2, LBR, LHB, MED1, MSMO1, MVD, MVK, NPC1L1, PLPP6, PMVK, PRKAG2, SC5D, SERPINA6, SQLE, SRD5A3, TM7SF2

Identifier: GO:0006694
Synonyms: steroid anabolism; steroid biosynthesis; steroid formation; steroid synthesis; steroidogenesis
Parent terms: is a steroid metabolic process; is a lipid biosynthetic process
Child terms with annotated genes: sterol biosynthetic process (32); vitamin D biosynthetic process (5); testosterone biosynthetic process (4); steroid hormone biosynthetic process (31)
